microRNA set: V1A vasopressin receptor binding (GO:0031894)
Species: Mus musculus
Database: miEAA, GO Annotations indirect mature

microRNAs (1):
mmu-miR-5098
